Organism: Mus musculus
Source: miEAA, miRWalk GO mature

microRNAs (9):
mmu-let-7b-5p, mmu-miR-103-3p, mmu-miR-107-3p, mmu-miR-17-5p, mmu-miR-19b-3p, mmu-miR-297a-5p, mmu-miR-301b-3p, mmu-miR-340-5p, mmu-miR-7b-5p

microRNA set: GO0051001 negative regulation of nitric oxide synthase activity
